# acetylpyruvate hydrolase activity

Organism: Xenopus tropicalis
Source: Gene Ontology annotations
Aspect: molecular function
Evidence codes: IBA biological aspect of ancestor

Catalysis of the reaction: acetylpyruvate + H2O = acetate + H+ + pyruvate.

Genes annotated directly (1):
- fahd1 (fumarylacetoacetate hydrolase domain containing 1): enables, IBA

Identifier: GO:0018773
Parent terms: is a hydrolase activity, acting on carbon-carbon bonds, in ketonic substances
